Organism: Arabidopsis thaliana
Source: Gene Ontology annotations
Aspect: biological process
Evidence codes: IEA electronic annotation; IGI genetic interaction; IMP mutant phenotype

Genes annotated directly (6):
- AT1G79620 (Leucine-rich repeat protein kinase family protein): acts upstream of or within, IMP PMID:29678858
- CGR3 (uncharacterized protein): acts upstream of or within, IGI with AT3G49720 PMID:25704846 | involved in, IEA
- LUG (transcriptional corepressor LEUNIG): involved in, IMP PMID:15208345
- AT3G49720 (uncharacterized protein): acts upstream of or within, IGI with CGR3 PMID:25704846 | involved in, IEA
- NRAMP2 (NRAMP metal ion transporter 2): acts upstream of or within, IGI with NRAMP1 PMID:28913895
- SAL1 (SAL1 phosphatase-like protein): acts upstream of or within, IMP PMID:19077168

GO term: positive regulation of unidimensional cell growth
Any process that activates or increases the frequency, rate or extent of unidimensional cell growth, the process in which a cell irreversibly increases in size in one [spatial] dimension or along one axis.
Identifier: GO:0051512
Synonyms: up regulation of unidimensional cell growth; up-regulation of unidimensional cell growth; upregulation of unidimensional cell growth
Parent terms: is a positive regulation of cell morphogenesis; is a positive regulation of cell growth; is a positive regulation of developmental growth; is a regulation of unidimensional cell growth
Regulates: positively regulates unidimensional cell growth
